Transcription factor: MYB80 (AT5G56110) (part 1 of 3)
Species: Arabidopsis thaliana
Database: AGRIS AtRegNet

DAP-seq targets, PMID 27203113 (6740):
4CL1, 4CL2, 4CL3, 4CL5, 4CL8, 5PTase12, A/N-InvD, AAE12, AAE16, AAE3, AAE7, AAO2, AAP1, AAP3, AAP4, AAP5, AAP6, AAP7, AAP8, AAPT1, AAPT2, ABA1, ABA4, ABC1, ABC4,
ABCA2, ABCA7, ABCA8, ABCB1, ABCB13, ABCB14, ABCB16, ABCB19, ABCB2, ABCB20, ABCB24, ABCB29, ABCB3, ABCB5, ABCB7, ABCB9, ABCC11, ABCC13, ABCG1, ABCG10, ABCG12, ABCG13, ABCG16, ABCG18, ABCG2,
ABCG20, ABCG22, ABCG23, ABCG26, ABCG28, ABCG29, ABCG3, ABCG31, ABCG32, ABCG34, ABCG35, ABCG38, ABCG40, ABCG6, ABCI12, ABCI13, ABCI14, ABCI15, ABCI16, ABCI19, ABCI20, ABF2, ABI4, ABIL3, ABO6,
ACA10, ACA2, ACA6, ACA7, ACA8, ACA9, ACBP6, ACC1, ACD11, ACD6, ACLA-1, ACLA-2, ACLB-1, ACLB-2, ACO1, ACO2, ACOS5, ACR10, ACR3, ACR7, ACR8, ACS10, ACS2, ACS5, ACS6,
ACS7, ACS8, ACS9, ACT8, ACX3, ADA2A, ADF1, ADF4, ADF5, ADH1, ADL6, ADR1, ADS1, ADS4, ADT1, ADT4, ADT6, AE7, AER, AFB5, AFH1, AFH14, AFP3, AG, AGC1.5,
AGC2-1, AGD2, AGD6, AGF2, AGL103, AGL12, AGL13, AGL16, AGL18, AGL20, AGL21, AGL24, AGL26, AGL33, AGL41, AGL48, AGL49, AGL52, AGL75, AGL79, AGL8, AGL82, AGL95, AGO1, AGO10,
AGO4, AGO5, AGO9, AGP10, AGP2, AGP20, AGP30, AGP4, AGP5, AGT2, AHBP-1B, AHG1, AHL1, AHP1, AIB, AIF1, AIG1, AIG2, AIL6, AIL7, AILP1, AIR1, AIR3, AK-HSDH II, AKR2B,
AL2, AL6, AL7, ALA2, ALB3, ALDH12A1, ALDH2B7, ALDH2C4, ALDH3F1, ALDH3H1, ALDH3I1, ALIS1, ALMT6, ALMT9, ALP, ALPHA-SNAP1, AMS, AMT1;2, AMY2, ANAC026, ANAC087, ANK1, ANNAT1, ANNAT4, ANT1,
AO4, AOC1, AOP3, AOR, AP2, AP4.3A, APA1, APC1, APC10, APC11, APD4, APG5, APG7, APK, APK1A, APL, APL2, APM1, APR1, APR3, APRR2, APS2, APX3, APX5, AR192,
ARA-2, ARAC1, ARAC5, ARCK1, ARF1, ARF10, ARF11, ARF12, ARF16, ARF19, ARG1, ARI1, ARL, ARL2, ARLA1A, ARLA1B, ARP2, ARP4A, ARP7, arpc2b, ARPC4, ARR3, ARR4, ARR9, ARSK1,
ARV2, AS2, ASA1, ASA2, ASD1, ASF1B, ASG2, ASG8, ASHH1, ASHH4, ASL15, ASML2, ASP1, ASP3, ASP4, ASP5, AST91, AT-HF, AT-HSFA5, AT1G01080, AT1G01115, AT1G01230, AT1G01250, AT1G01305, AT1G01310,
AT1G01350, AT1G01355, AT1G01440, AT1G01450, AT1G01490, AT1G01570, AT1G01980, AT1G01990, AT1G02030, AT1G02380, AT1G02460, AT1G02470, AT1G02540, AT1G02610, AT1G02650, AT1G02740, AT1G02770, AT1G02952, AT1G02990, AT1G03040, AT1G03103, AT1G03390, AT1G03495, AT1G03515, AT1G03710,
AT1G03935, AT1G04000, AT1G04040, AT1G04140, AT1G04171, AT1G04230, AT1G04320, AT1G04380, AT1G04445, AT1G04480, AT1G04660, AT1G04800, AT1G04840, AT1G04970, AT1G04990, AT1G05040, AT1G05140, AT1G05170, AT1G05270, AT1G05291, AT1G05330, AT1G05370, AT1G05450, AT1G05650, AT1G05710,
AT1G05790, AT1G05870, AT1G06000, AT1G06020, AT1G06100, AT1G06149, AT1G06170, AT1G06265, AT1G06340, AT1G06550, AT1G06640, AT1G06720, AT1G07020, AT1G07100, AT1G07270, AT1G07280, AT1G07300, AT1G07450, AT1G07520, AT1G07615, AT1G07650, AT1G07760, AT1G07795, AT1G07885, AT1G08040,
AT1G08050, AT1G08270, AT1G08340, AT1G08590, AT1G08610, AT1G08910, AT1G08985, AT1G09060, AT1G09110, AT1G09130, AT1G09157, AT1G09170, AT1G09176, AT1G09220, AT1G09245, AT1G09280, AT1G09360, AT1G09400, AT1G09880, AT1G09920, AT1G10020, AT1G10100, AT1G10120, AT1G10140, AT1G10150,
AT1G10180, AT1G10310, AT1G10410, AT1G10440, AT1G10588, AT1G10747, AT1G10800, AT1G10850, AT1G10900, AT1G11060, AT1G11070, AT1G11090, AT1G11112, AT1G11230, AT1G11280, AT1G11330, AT1G11360, AT1G11362, AT1G11440, AT1G11608, AT1G11670, AT1G11850, AT1G11915, AT1G11990, AT1G12000,
AT1G12010, AT1G12030, AT1G12070, AT1G12080, AT1G12120, AT1G12244, AT1G12250, AT1G12320, AT1G12340, AT1G12380, AT1G12411, AT1G12440, AT1G12460, AT1G12490, AT1G12500, AT1G12570, AT1G12670, AT1G13030, AT1G13130, AT1G13190, AT1G13195, AT1G13310, AT1G13340, AT1G13360, AT1G13370,
AT1G13480, AT1G13635, AT1G13720, AT1G13730, AT1G13970, AT1G14010, AT1G14040, AT1G14090, AT1G14160, AT1G14170, AT1G14190, AT1G14225, AT1G14240, AT1G14260, AT1G14270, AT1G14315, AT1G14430, AT1G14455, AT1G14560, AT1G14570, AT1G14630, AT1G14642, AT1G15002, AT1G15120, AT1G15260,
AT1G15290, AT1G15330, AT1G15370, AT1G15540, AT1G15610, AT1G15800, AT1G16000, AT1G16100, AT1G16170, AT1G16210, AT1G16350, AT1G16500, AT1G16515, AT1G16560, AT1G16770, AT1G16790, AT1G16830, AT1G16950, AT1G17230, AT1G17270, AT1G17430, AT1G17450, AT1G17520, AT1G17680, AT1G17820,
AT1G18170, AT1G18180, AT1G18265, AT1G18290, AT1G18335, AT1G18680, AT1G18735, AT1G18830, AT1G18871, AT1G18900, AT1G19000, AT1G19030, AT1G19110, AT1G19170, AT1G19190, AT1G19310, AT1G19340, AT1G19450, AT1G19485, AT1G19540, AT1G19650, AT1G19715, AT1G19720, AT1G19750, AT1G19830,
AT1G19840, AT1G19970, AT1G20030, AT1G20070, AT1G20220, AT1G20270, AT1G20370, AT1G20490, AT1G20550, AT1G20790, AT1G20816, AT1G20823, AT1G20880, AT1G20910, AT1G20990, AT1G21140, AT1G21320, AT1G21323, AT1G21400, AT1G21420, AT1G21470, AT1G21525, AT1G21530, AT1G21540, AT1G21560,
AT1G21590, AT1G21610, AT1G21670, AT1G21695, AT1G21740, AT1G21780, AT1G21800, AT1G21810, AT1G21920, AT1G21990, AT1G22030, AT1G22065, AT1G22110, AT1G22160, AT1G22180, AT1G22190, AT1G22330, AT1G22410, AT1G22440, AT1G22470, AT1G22490, AT1G22510, AT1G22540, AT1G22600, AT1G22610,
AT1G22800, AT1G22810, AT1G22830, AT1G22890, AT1G23037, AT1G23074, AT1G23110, AT1G23160, AT1G23240, AT1G23330, AT1G23350, AT1G23390, AT1G23440, AT1G23450, AT1G23460, AT1G23610, AT1G23650, AT1G23680, AT1G23710, AT1G23910, AT1G23980, AT1G24010, AT1G24095, AT1G24140, AT1G24212,
AT1G24320, AT1G24388, AT1G24405, AT1G24530, AT1G24560, AT1G24575, AT1G24600, AT1G24657, AT1G24733, AT1G25370, AT1G25390, AT1G25520, AT1G25530, AT1G25570, AT1G26160, AT1G26200, AT1G26270, AT1G26330, AT1G26500, AT1G26580, AT1G26640, AT1G26650, AT1G26740, AT1G26761, AT1G26762,
AT1G26773, AT1G26815, AT1G26911, AT1G26916, AT1G26920, AT1G26921, AT1G26930, AT1G26940, AT1G27050, AT1G27100, AT1G27120, AT1G27150, AT1G27160, AT1G27200, AT1G27210, AT1G27220, AT1G27250, AT1G27350, AT1G27470, AT1G27590, AT1G27750, AT1G28007, AT1G28090, AT1G28100, AT1G28120,
AT1G28135, AT1G28190, AT1G28307, AT1G28350, AT1G28400, AT1G28447, AT1G28510, AT1G28530, AT1G28600, AT1G28630, AT1G28680, AT1G28815, AT1G29060, AT1G29070, AT1G29090, AT1G29110, AT1G29160, AT1G29240, AT1G29290, AT1G29320, AT1G29530, AT1G29620, AT1G29630, AT1G29660, AT1G29670,
AT1G29700, AT1G29740, AT1G29790, AT1G29840, AT1G29850, AT1G29870, AT1G29880, AT1G29950, AT1G30050, AT1G30080, AT1G30090, AT1G30130, AT1G30190, AT1G30200, AT1G30260, AT1G30282, AT1G30290, AT1G30310, AT1G30320, AT1G30475, AT1G30670, AT1G30700, AT1G30750, AT1G30757, AT1G30780,
AT1G30820, AT1G30935, AT1G30945, AT1G31130, AT1G31150, AT1G31319, AT1G31370, AT1G31380, AT1G31400, AT1G31440, AT1G31490, AT1G31510, AT1G31530, AT1G31710, AT1G31772, AT1G31780, AT1G31850, AT1G31875, AT1G31900, AT1G31935, AT1G31983, AT1G32020, AT1G32090, AT1G32110, AT1G32190,
AT1G32290, AT1G32410, AT1G32520, AT1G32530, AT1G32650, AT1G32670, AT1G32690, AT1G32700, AT1G32710, AT1G32740, AT1G32763, AT1G32928, AT1G32970, AT1G32980, AT1G33010, AT1G33080, AT1G33090, AT1G33250, AT1G33265, AT1G33270, AT1G33420, AT1G33440, AT1G33470, AT1G33475, AT1G33490,
AT1G33550, AT1G33700, AT1G33790, AT1G33811, AT1G33890, AT1G33925, AT1G34020, AT1G34100, AT1G34160, AT1G34250, AT1G34400, AT1G35180, AT1G35186, AT1G35190, AT1G35200, AT1G35210, AT1G35220, AT1G35333, AT1G35420, AT1G35513, AT1G35612, AT1G35710, AT1G35735, AT1G35830, AT1G35890,
AT1G35990, AT1G36050, AT1G36060, AT1G36070, AT1G36078, AT1G36150, AT1G36200, AT1G36210, AT1G36220, AT1G36225, AT1G36406, AT1G36420, AT1G36441, AT1G36490, AT1G36650, AT1G36675, AT1G36730, AT1G36732, AT1G36925, AT1G36936, AT1G36942, AT1G37037, AT1G37095, AT1G37113, AT1G38140,
AT1G40104, AT1G42110, AT1G42390, AT1G42420, AT1G42430, AT1G42470, AT1G42480, AT1G42490, AT1G42700, AT1G42718, AT1G42888, AT1G42924, AT1G43140, AT1G43145, AT1G43200, AT1G43290, AT1G43624, AT1G43665, AT1G43666, AT1G43835, AT1G43845, AT1G43980, AT1G43997, AT1G44000, AT1G44150,
AT1G44180, AT1G44510, AT1G44760, AT1G44830, AT1G44940, AT1G44970, AT1G45010, AT1G45150, AT1G45163, AT1G45170, AT1G45207, AT1G45231, AT1G45248, AT1G45688, AT1G46192, AT1G46840, AT1G47265, AT1G47280, AT1G47330, AT1G47350, AT1G47405, AT1G47480, AT1G47495, AT1G47565, AT1G47606,
AT1G47640, AT1G47680, AT1G47705, AT1G47740, AT1G47780, AT1G47800, AT1G47810, AT1G47900, AT1G47930, AT1G47940, AT1G47946, AT1G47970, AT1G47980, AT1G48090, AT1G48145, AT1G48180, AT1G48280, AT1G48325, AT1G48330, AT1G48400, AT1G48430, AT1G48570, AT1G48590, AT1G48610, AT1G48680,
AT1G48690, AT1G48840, AT1G48860, AT1G48870, AT1G48912, AT1G48953, AT1G48990, AT1G49030, AT1G49200, AT1G49230, AT1G49350, AT1G49450, AT1G49490, AT1G49550, AT1G49580, AT1G49800, AT1G49975, AT1G50130, AT1G50140, AT1G50400, AT1G50410, AT1G50650, AT1G50691, AT1G50730, AT1G50732,
AT1G50740, AT1G50910, AT1G50970, AT1G51000, AT1G51160, AT1G51175, AT1G51200, AT1G51300, AT1G51320, AT1G51380, AT1G51530, AT1G51790, AT1G51802, AT1G51805, AT1G51820, AT1G51840, AT1G51870, AT1G51970, AT1G51990, AT1G52100, AT1G52120, AT1G52130, AT1G52370, AT1G52390, AT1G52420,
AT1G52440, AT1G52470, AT1G52490, AT1G52565, AT1G52600, AT1G52620, AT1G52780, AT1G52820, AT1G53050, AT1G53110, AT1G53163, AT1G53180, AT1G53190, AT1G53200, AT1G53290, AT1G53345, AT1G53360, AT1G53366, AT1G53370, AT1G53400, AT1G53420, AT1G53430, AT1G53440, AT1G53541, AT1G53600,
AT1G53620, AT1G53690, AT1G53930, AT1G53935, AT1G54095, AT1G54215, AT1G54385, AT1G54410, AT1G54445, AT1G54540, AT1G54610, AT1G54775, AT1G54890, AT1G54955, AT1G54980, AT1G55030, AT1G55045, AT1G55140, AT1G55200, AT1G55210, AT1G55260, AT1G55270, AT1G55340, AT1G55365, AT1G55535,
AT1G55770, AT1G55830, AT1G55980, AT1G56020, AT1G56060, AT1G56220, AT1G56230, AT1G56233, AT1G56300, AT1G56310, AT1G56320, AT1G56385, AT1G56390, AT1G56420, AT1G56480, AT1G56490, AT1G56620, AT1G56630, AT1G56660, AT1G56670, AT1G56700, AT1G57613, AT1G57670, AT1G57710, AT1G57730,
AT1G57765, AT1G57770, AT1G57780, AT1G57835, AT1G57906, AT1G58007, AT1G58050, AT1G58055, AT1G58060, AT1G58070, AT1G58110, AT1G58235, AT1G58242, AT1G58248, AT1G58265, AT1G58280, AT1G58310, AT1G58420, AT1G59453, AT1G59550, AT1G59660, AT1G59740, AT1G59790, AT1G59970, AT1G60010,
AT1G60075, AT1G60180, AT1G60370, AT1G60400, AT1G60420, AT1G60480, AT1G60590, AT1G60640, AT1G60680, AT1G60783, AT1G60900, AT1G61060, AT1G61150, AT1G61240, AT1G61255, AT1G61260, AT1G61350, AT1G61360, AT1G61390, AT1G61575, AT1G61650, AT1G61660, AT1G61670, AT1G61685, AT1G61700,
AT1G61740, AT1G61770, AT1G61795, AT1G61840, AT1G61850, AT1G61890, AT1G61920, AT1G62030, AT1G62120, AT1G62150, AT1G62190, AT1G62290, AT1G62305, AT1G62310, AT1G62333, AT1G62350, AT1G62410, AT1G62450, AT1G62480, AT1G62680, AT1G62860, AT1G62863, AT1G62950, AT1G63010, AT1G63060,
AT1G63100, AT1G63140, AT1G63205, AT1G63230, AT1G63470, AT1G63550, AT1G63660, AT1G63720, AT1G63810, AT1G63820, AT1G63835, AT1G63870, AT1G64010, AT1G64150, AT1G64180, AT1G64210, AT1G64255, AT1G64270, AT1G64370, AT1G64385, AT1G64600, AT1G64610, AT1G64620, AT1G64628, AT1G64680,
AT1G64710, AT1G64760, AT1G64890, AT1G64910, AT1G65130, AT1G65150, AT1G65180, AT1G65200, AT1G65481, AT1G65560, AT1G65570, AT1G65690, AT1G65720, AT1G65920, AT1G65950, AT1G65985, AT1G66110, AT1G66130, AT1G66180, AT1G66190, AT1G66210, AT1G66220, AT1G66245, AT1G66310, AT1G66345,
AT1G66360, AT1G66460, AT1G66475, AT1G66510, AT1G66534, AT1G66553, AT1G66620, AT1G66650, AT1G66760, AT1G66810, AT1G66820, AT1G66890, AT1G67025, AT1G67050, AT1G67120, AT1G67250, AT1G67270, AT1G67310, AT1G67328, AT1G67340, AT1G67350, AT1G67480, AT1G67530, AT1G67623, AT1G67635,
AT1G67645, AT1G67670, AT1G67690, AT1G67700, AT1G67792, AT1G67820, AT1G67890, AT1G67910, AT1G68040, AT1G68250, AT1G68260, AT1G68440, AT1G68470, AT1G68490, AT1G68526, AT1G68568, AT1G68630, AT1G68650, AT1G68660, AT1G68710, AT1G68780, AT1G68810, AT1G68845, AT1G68850, AT1G68860,
AT1G68862, AT1G68960, AT1G69030, AT1G69060, AT1G69150, AT1G69170, AT1G69190, AT1G69250, AT1G69360, AT1G69430, AT1G69460, AT1G69526, AT1G69572, AT1G69580, AT1G69610, AT1G69630, AT1G69680, AT1G69710, AT1G69760, AT1G69790, AT1G69825, AT1G69860, AT1G69990, AT1G70030, AT1G70050,
AT1G70130, AT1G70250, AT1G70360, AT1G70380, AT1G70390, AT1G70400, AT1G70518, AT1G70570, AT1G70600, AT1G70680, AT1G70740, AT1G70750, AT1G70790, AT1G70885, AT1G70900, AT1G70970, AT1G70985, AT1G71000, AT1G71015, AT1G71060, AT1G71070, AT1G71200, AT1G71240, AT1G71360, AT1G71690,
AT1G71691, AT1G71710, AT1G71870, AT1G71950, AT1G71970, AT1G71980, AT1G72010, AT1G72070, AT1G72080, AT1G72110, AT1G72240, AT1G72250, AT1G72270, AT1G72390, AT1G72430, AT1G72460, AT1G72510, AT1G72540, AT1G72600, AT1G72820, AT1G72870, AT1G72880, AT1G72950, AT1G73066, AT1G73210,
AT1G73240, AT1G73340, AT1G73350, AT1G73380, AT1G73390, AT1G73470, AT1G73480, AT1G73600, AT1G73620, AT1G73760, AT1G73810, AT1G73930, AT1G73940, AT1G74120, AT1G74130, AT1G74250, AT1G74360, AT1G74370, AT1G74410, AT1G74460, AT1G74790, AT1G74820, AT1G75070, AT1G75163, AT1G75170,
AT1G75190, AT1G75360, AT1G75370, AT1G75388, AT1G75400, AT1G75580, AT1G75590, AT1G75760, AT1G75800, AT1G75810, AT1G75900, AT1G75970, AT1G76065, AT1G76120, AT1G76270, AT1G76290, AT1G76360, AT1G76440, AT1G76510, AT1G76550, AT1G76570, AT1G76590, AT1G76740, AT1G76878, AT1G76880,
AT1G76954, AT1G77040, AT1G77060, AT1G77090, AT1G77122, AT1G77131, AT1G77200, AT1G77260, AT1G77350, AT1G77370, AT1G77405, AT1G77500, AT1G77520, AT1G77600, AT1G77620, AT1G77655, AT1G77660, AT1G77670, AT1G77682, AT1G77746, AT1G77855, AT1G78060, AT1G78070, AT1G78110, AT1G78210,
AT1G78250, AT1G78400, AT1G78420, AT1G78480, AT1G78530, AT1G78560, AT1G78720, AT1G78730, AT1G78790, AT1G78990, AT1G79150, AT1G79160, AT1G79170, AT1G79529, AT1G79640, AT1G79710, AT1G79870, AT1G79970, AT1G80000, AT1G80120, AT1G80220, AT1G80280, AT1G80500, AT1G80520, AT1G80610,
AT1G80630, AT1G80745, AT1G80831, AT2G01010, AT2G01023, AT2G01220, AT2G01275, AT2G01330, AT2G01600, AT2G01640, AT2G01667, AT2G01680, AT2G01755, AT2G01780, AT2G01820, AT2G01840, AT2G01900, AT2G01920, AT2G02030, AT2G02061, AT2G02550, AT2G02600, AT2G02610, AT2G02620, AT2G02830,
AT2G02870, AT2G02960, AT2G03080, AT2G03240, AT2G03370, AT2G03505, AT2G03560, AT2G03580, AT2G03640, AT2G03667, AT2G03740, AT2G03821, AT2G03915, AT2G03920, AT2G03950, AT2G03955, AT2G03958, AT2G03980, AT2G04035, AT2G04041, AT2G04060, AT2G04080, AT2G04110, AT2G04115, AT2G04170,
AT2G04220, AT2G04300, AT2G04310, AT2G04400, AT2G04480, AT2G04495, AT2G04510, AT2G04570, AT2G04710, AT2G04790, AT2G04925, AT2G04930, AT2G05020, AT2G05050, AT2G05420, AT2G05580, AT2G05670, AT2G05753, AT2G05760, AT2G05800, AT2G05803, AT2G05812, AT2G05910, AT2G05920, AT2G05980,
AT2G06020, AT2G06090, AT2G06235, AT2G06260, AT2G06500, AT2G06790, AT2G07100, AT2G07130, AT2G07420, AT2G07530, AT2G07550, AT2G07640, AT2G07704, AT2G07788, AT2G07811, AT2G08986, AT2G10020, AT2G10253, AT2G10256, AT2G10260, AT2G10602, AT2G10830, AT2G10970, AT2G11010, AT2G11135,
AT2G11150, AT2G11320, AT2G11405, AT2G11462, AT2G11485, AT2G11530, AT2G11670, AT2G11820, AT2G11830, AT2G12010, AT2G12083, AT2G12475, AT2G12630, AT2G12660, AT2G13130, AT2G13175, AT2G13180, AT2G13190, AT2G13270, AT2G13350, AT2G13363, AT2G13470, AT2G13623, AT2G13705, AT2G13840,
AT2G13910, AT2G14110, AT2G14200, AT2G14290, AT2G14520, AT2G14605, AT2G14692, AT2G14760, AT2G14846, AT2G14860, AT2G14870, AT2G14880, AT2G14950, AT2G15020, AT2G15042, AT2G15045, AT2G15170, AT2G15260, AT2G15580, AT2G15695, AT2G15730, AT2G15750, AT2G15815, AT2G15830, AT2G15910,
AT2G16005, AT2G16190, AT2G16225, AT2G16250, AT2G16385, AT2G16405, AT2G16460, AT2G16490, AT2G16510, AT2G16535, AT2G16660, AT2G16710, AT2G16760, AT2G16840, AT2G16860, AT2G16895, AT2G16900, AT2G16930, AT2G17064, AT2G17110, AT2G17210, AT2G17410, AT2G17490, AT2G17530, AT2G17600,
AT2G17710, AT2G17723, AT2G17760, AT2G17787, AT2G17960, AT2G18010, AT2G18090, AT2G18110, AT2G18115, AT2G18162, AT2G18210, AT2G18410, AT2G18465, AT2G18480, AT2G18530, AT2G18620, AT2G18690, AT2G18721, AT2G18735, AT2G18770, AT2G18780, AT2G18860, AT2G18890, AT2G18900, AT2G18940,
AT2G18980, AT2G19000, AT2G19080, AT2G19150, AT2G19180, AT2G19210, AT2G19380, AT2G19385, AT2G19460, AT2G19610, AT2G19730, AT2G19750, AT2G19796, AT2G19880, AT2G19980, AT2G20050, AT2G20110, AT2G20250, AT2G20330, AT2G20400, AT2G20460, AT2G20463, AT2G20597, AT2G20740, AT2G20790,
AT2G20835, AT2G20921, AT2G21100, AT2G21110, AT2G21120, AT2G21160, AT2G21200, AT2G21220, AT2G21300, AT2G21430, AT2G21520, AT2G21630, AT2G21640, AT2G21720, AT2G21990, AT2G22200, AT2G22201, AT2G22320, AT2G22335, AT2G22345, AT2G22380, AT2G22400, AT2G22426, AT2G22482, AT2G22510,
AT2G22520, AT2G22530, AT2G22600, AT2G22620, AT2G22760, AT2G22805, AT2G22880, AT2G22900, AT2G22960, AT2G23020, AT2G23060, AT2G23270, AT2G23300, AT2G23348, AT2G23360, AT2G23400, AT2G23440, AT2G23450, AT2G23540, AT2G23673, AT2G23690, AT2G23700, AT2G23755, AT2G23834, AT2G23840,
AT2G23870, AT2G23900, AT2G23910, AT2G24030, AT2G24130, AT2G24140, AT2G24240, AT2G24250, AT2G24280, AT2G24310, AT2G24350, AT2G24470, AT2G24510, AT2G24545, AT2G24580, AT2G24650, AT2G24660, AT2G24696, AT2G24700, AT2G24735, AT2G24748, AT2G24750, AT2G24760, AT2G24834, AT2G24945,
AT2G24960, AT2G25010, AT2G25100, AT2G25185, AT2G25355, AT2G25450, AT2G25482, AT2G25520, AT2G25530, AT2G25650, AT2G25910, AT2G25964, AT2G25970, AT2G26090, AT2G26100, AT2G26110, AT2G26340, AT2G26380, AT2G26750, AT2G26780, AT2G26790, AT2G26800, AT2G26920, AT2G26940, AT2G27090,
AT2G27130, AT2G27180, AT2G27200, AT2G27228, AT2G27270, AT2G27280, AT2G27360, AT2G27420, AT2G27500, AT2G27680, AT2G27720, AT2G27740, AT2G27770, AT2G27775, AT2G27900, AT2G27980, AT2G28050, AT2G28080, AT2G28085, AT2G28090, AT2G28140, AT2G28150, AT2G28230, AT2G28315, AT2G28330,
AT2G28400, AT2G28410, AT2G28426, AT2G28460, AT2G28605, AT2G28625, AT2G28680, AT2G28710, AT2G28755, AT2G28770, AT2G28780, AT2G28940, AT2G28960, AT2G28970, AT2G28980, AT2G29000, AT2G29020, AT2G29030, AT2G29040, AT2G29210, AT2G29290, AT2G29310, AT2G29340, AT2G29600, AT2G29620,
AT2G29628, AT2G29670, AT2G29710, AT2G29800, AT2G29820, AT2G29860, AT2G29970, AT2G30032, AT2G30090, AT2G30120, AT2G30160, AT2G30310, AT2G30350, AT2G30630, AT2G30660, AT2G30700, AT2G30710, AT2G30720, AT2G30766, AT2G30850, AT2G31005, AT2G31050, AT2G31141, AT2G31215, AT2G31218,
AT2G31220, AT2G31370, AT2G31590, AT2G31620, AT2G31730, AT2G31790, AT2G31930, AT2G31981, AT2G31990, AT2G32000, AT2G32050, AT2G32110, AT2G32179, AT2G32240, AT2G32350, AT2G32430, AT2G32470, AT2G32487, AT2G32710, AT2G32870, AT2G32910, AT2G33160, AT2G33255, AT2G33360, AT2G33650,
AT2G33710, AT2G33720, AT2G33855, AT2G33970, AT2G34060, AT2G34170, AT2G34185, AT2G34190, AT2G34200, AT2G34210, AT2G34250, AT2G34357, AT2G34380, AT2G34510, AT2G34590, AT2G34750, AT2G34800, AT2G34890, AT2G34910, AT2G34930, AT2G35090, AT2G35155, AT2G35250, AT2G35410, AT2G35580,
AT2G35612, AT2G35613, AT2G35850, AT2G35900, AT2G35920, AT2G36040, AT2G36290, AT2G36355, AT2G36370, AT2G36410, AT2G36485, AT2G36500, AT2G36560, AT2G36650, AT2G36680, AT2G36690, AT2G36720, AT2G36770, AT2G36810, AT2G36835, AT2G36970, AT2G36980, AT2G37030, AT2G37035, AT2G37070,
AT2G37130, AT2G37200, AT2G37220, AT2G37240, AT2G37440, AT2G37470, AT2G37478, AT2G37480, AT2G37500, AT2G37580, AT2G37660, AT2G37670, AT2G37680, AT2G37690, AT2G37820, AT2G37840, AT2G37900, AT2G37930, AT2G37950, AT2G37960, AT2G38100, AT2G38152, AT2G38180, AT2G38304, AT2G38370,
AT2G38380, AT2G38500, AT2G38580, AT2G38600, AT2G38630, AT2G38695, AT2G38730, AT2G38800, AT2G38823, AT2G38970, AT2G38995, AT2G39000, AT2G39110, AT2G39400, AT2G39410, AT2G39805, AT2G39851, AT2G39870, AT2G40004, AT2G40070, AT2G40116, AT2G40230, AT2G40280, AT2G40360, AT2G40435,
AT2G40450, AT2G40520, AT2G40530, AT2G40660, AT2G40680, AT2G40820, AT2G40910, AT2G40990, AT2G41040, AT2G41130, AT2G41170, AT2G41190, AT2G41225, AT2G41233, AT2G41342, AT2G41451, AT2G41475, AT2G41710, AT2G41730, AT2G41810, AT2G41980, AT2G42030, AT2G42060, AT2G42150, AT2G42190,
AT2G42300, AT2G42310, AT2G42320, AT2G42360, AT2G42365, AT2G42390, AT2G42520, AT2G42660, AT2G42760, AT2G42770, AT2G42860, AT2G42900, AT2G42990, AT2G43110, AT2G43120, AT2G43140, AT2G43160, AT2G43261, AT2G43300, AT2G43320, AT2G43390, AT2G43480, AT2G43580, AT2G43630, AT2G43670,
AT2G43700, AT2G43740, AT2G43760, AT2G43880, AT2G44010, AT2G44040, AT2G44130, AT2G44240, AT2G44340, AT2G44430, AT2G44500, AT2G44578, AT2G44581, AT2G44660, AT2G44760, AT2G44820, AT2G44920, AT2G44925, AT2G44940, AT2G45120, AT2G45220, AT2G45300, AT2G45340, AT2G45412, AT2G45460,
AT2G45750, AT2G45820, AT2G45850, AT2G46040, AT2G46060, AT2G46300, AT2G46360, AT2G46420, AT2G46493, AT2G46494, AT2G46535, AT2G46550, AT2G46580, AT2G46600, AT2G46735, AT2G46915, AT2G47250, AT2G47310, AT2G47320, AT2G47350, AT2G47370, AT2G47410, AT2G47440, AT2G47500, AT2G47530,
AT2G47560, AT2G47570, AT2G47630, AT2G47720, AT2G47970, AT2G48130, AT2G48160, AT3G01015, AT3G01175, AT3G01190, AT3G01300, AT3G01310, AT3G01322, AT3G01325, AT3G01326, AT3G01430, AT3G01450, AT3G01490, AT3G01560, AT3G01590, AT3G01760, AT3G01810, AT3G01820, AT3G01860, AT3G01880,
AT3G01960, AT3G01980, AT3G02100, AT3G02120, AT3G02125, AT3G02242, AT3G02250, AT3G02315, AT3G02320, AT3G02360, AT3G02390, AT3G02420, AT3G02468, AT3G02640, AT3G02650, AT3G02790, AT3G02880, AT3G03150, AT3G03290, AT3G03320, AT3G03341, AT3G03400, AT3G03430, AT3G03440, AT3G03570,
AT3G03590, AT3G03610, AT3G03620, AT3G03670, AT3G03700, AT3G03776, AT3G03920, AT3G03940, AT3G04160, AT3G04220, AT3G04500, AT3G04560, AT3G04640, AT3G04721, AT3G04750, AT3G04780, AT3G05150, AT3G05152, AT3G05155, AT3G05165, AT3G05220, AT3G05425, AT3G05460, AT3G05600, AT3G05602
